Organism: Homo sapiens
Source: miEAA, NPInter mature

microRNAs (15):
- hsa-miR-224-5p
- hsa-miR-378c
- hsa-miR-485-3p
- hsa-miR-378b
- hsa-miR-378i
- hsa-miR-329-3p
- hsa-miR-378a-5p
- hsa-miR-192-3p
- hsa-miR-215-5p
- hsa-miR-362-5p
- hsa-miR-4306
- hsa-miR-185-3p
- hsa-miR-422a
- hsa-miR-208b-3p
- hsa-miR-4644

microRNA set: ERGIC3
